# ZNF736 (zinc finger protein 736)

Organism: Homo sapiens
Source: ChEA3 tissue library, adipose
Content: genes co-expressed with the factor in samples of this tissue

Co-expressed genes (300):
HYCC2, ZNF33A, ZNF441, ZDHHC21, ALG10B, ZBTB44, N4BP2L2, NR2C2, SLC35A3, ABCA5, ITSN2, ZNF621, MYSM1, THUMPD1, DENND11, ZNF224, PIKFYVE, CCDC39, CCDC186, KDM7A, ANGEL2, SGK3, NSD3, MAP3K2, ZNF84,
SENP6, SCAF11, INO80D, ELK4, FPGT-TNNI3K, OGA, SENP7, TENM1, B4GALNT2, DNM3, XRN1, MON2, PAXBP1, RRN3P1, CEP162, KANSL1L, PEX1, RP11-488L18.4, RELCH, CCNT2, ZNF107, ZNF655, DDX17, AKAP11, DSC2,
TMEM161B, AGO4, ATOSA, CTD-2245F17.3, ZNF280D, MKLN1, CLASP2, ZNF780A, RP11-1023L17.1, MBTD1, NKTR, ZMYM6, ATG2B, CAPS2, CEP126, ALPK1, CNOT6L, ZMAT1, DENND6A, PDE6C, ABCA10, AGTPBP1, REV1, ZC3H11A, RBM26,
TASOR, LRCH1, CCDC14, ZNF75D, RNF180, ARHGAP29, MDM4, ZNF529, PARP8, SESTD1, ZNF680, PCF11, CFAP44, DICER1, DGKE, ZNF326, DMAC2L, ZNF662, FAM184A, PGGT1B, KDM3A, PPP4R1L, DPP8, ZNF704, COL25A1,
USP31, SYNJ1, OGT, SNRK, FIGN, CREBRF, SPOPL, BRWD1, ZNF160, MASP2, DNAJB14, ABCA9, ZDHHC17, PELI2, YTHDC2, ITGA1, ZNF24, RCOR3, STARD9, TACC1, KLHL3, PCMTD1, TRIM33, RP11-313J2.1, TARBP1,
ZKSCAN8, PPM1A, TAB3, DMTF1, AHCTF1, PPP1R9A, BNIP2, LYST, POU2F1, RMND5A, OGFRL1, POLI, PREX2, CTDSPL2, ZNF292, FCHO2, PFN1P2, CREB1, ZNF841, MGAT4A, FOXJ3, CEP57, RFX3, TRMT10B, EXOC6B,
PROX2, SETD7, ALG13, BLTP1, ZNF514, ZNF615, CNTNAP3B, ZNF136, SMAD4, FRYL, THSD7A, DPY19L2P1, PKN2, ZNF354C, SLK, MIS18BP1, SYNJ2BP, BRWD3, CFAP70, TAF1, KLHL24, RNPC3, SPAG9, ZNF507, PTBP2,
CH17-472G23.4, BTAF1, ATF7IP, MARCHF6, ATG14, EPB41L2, LUC7L2, NCBP3, FHIP2A, CNTNAP3, INPP4A, RGPD6, TCF4, KLF3, EDRF1, FOXN3, UACA, FOXN2, ABLIM1, HECA, PRP4K, G2E3, PJA2, ZNF431, PHC3,
RABGAP1L, PTGR3, WWP1, CDS2, ZC3H6, ZNF141, NPHP3, BTBD8, RASA2, MARCHF1, SMARCA2, PTPRB, ARID4A, VPS13A, ELF2, LIFR, NBPF19, RBM5, NAB1, RNF19A, TENT2, ADAM22, MTURN, KRIT1, TUBGCP3,
PGR, RAB30, GPR155, HIPK3, LRRC8C, BP-2189O9.2, SECISBP2, AC013461.1, SF3B1, ESYT2, MED13L, MCTP1, RIMKLB, GHR, RIF1, ETNK1, SMC5, GOLGA8N, GATAD1, EFCAB13, ATP8A1, NBPF10, DOP1A, SP1, PLEKHH2,
ARHGEF6, EPS15, SH3D19, SFPQ, AC024560.3, ZNF611, CHL1, CPSF6, TRDMT1, CD2AP, FBXO25, CEP120, FGF10, MAP3K1, MRTFB, CNTRL, GXYLT1, AC073850.6, SASH1, EEF2K, PIK3CG, COBLL1, DGKH, ATF2, PIAS1,
BCLAF1, MFSD8, PNISR, DYNC1LI2, ZNF721, SREK1, DDR2, TBL1XR1, ZNF700, RP11-454L9.2, ARPP19, BCL2, ETV3, ST8SIA4, DDX6, AVL9, EPC1, KLF8, MARF1, ARHGAP21, TEAD1, STRN, BICRAL, MYO6, PPM1L
